negative regulation of dendritic cell differentiation
Canis lupus familiaris, Gene Ontology annotations

Any process that stops, prevents or reduces the frequency, rate or extent of dendritic cell differentiation.

Identifier: GO:2001199
Parent terms: is a negative regulation of leukocyte differentiation; is a regulation of dendritic cell differentiation
Regulates: negatively regulates dendritic cell differentiation
Aspect: biological process
Evidence codes: IBA biological aspect of ancestor; IEA electronic annotation

Genes annotated directly (3):
- CLEC12A (C-type lectin domain family 12 member A): involved in, IEA
- TMEM176A (transmembrane protein 176A): involved in, IBA
- TMEM176B (transmembrane protein 176B): involved in, IBA; IEA
